Organism: Sus scrofa
Source: Gene Ontology annotations
Aspect: biological process
Evidence codes: IEA electronic annotation; IMP mutant phenotype; ISS sequence or structural similarity

Genes annotated directly (5):
- JAK3 (Janus kinase 3): involved in, IMP (has input CLDN5; occurs in endothelial cell of vascular tree) PMID:24280217
- IL4 (interleukin 4): involved in, IMP PMID:16034134; IMP (has input CLDN5; occurs in endothelial cell of vascular tree) PMID:24280217; IEA
- CLU (clusterin): involved in, IEA; ISS
- CD59 (CD59 molecule): involved in, ISS
- IL13 (interleukin 13): involved in, IMP PMID:16034134; IEA

GO term: negative regulation of complement-dependent cytotoxicity
Any process that stops, prevents or reduces the frequency, rate or extent of complement-dependent cytotoxicity.
Identifier: GO:1903660
Synonyms: down regulation of complement-dependent cytotoxicity; down-regulation of complement-dependent cytotoxicity; downregulation of complement-dependent cytotoxicity
Parent terms: is a negative regulation of cell killing; is a regulation of complement-dependent cytotoxicity
Regulates: negatively regulates complement-dependent cytotoxicity
